Organism: Homo sapiens
Source: Harmonizome dataset JASPAR Predicted Human Transcription Factor Targets 2025
Set type: transcription factor
Association: target gene-transcription factor associations predicted using known transcription factor binding site motifs
Measurement: association by computational motif search

Genes (2499):
BSPH1 PRR20E PRSS33 SLC39A13-AS1 KLHL22 BRD3OS ARFGEF2 HDDC2 ATP4A OC90 H4C15 DMRTC1B EBI3 EOLA1 VCY H3C7 ESR1 PLEKHA4 ZNF71 RBMS1 ENTHD1 SEL1L3 OR10D3 FBXW4 ERICH6
MELK GDF11 LAMA4 NALF1 SELL SRGAP2 CCL26 NPIPA8 ZNHIT6 CACNA1S CEBPE ORC4 BCL11B CHD9NB TSC22D3 SPEF2 CD28 GKN1 H2AC11 KCNB1 ISM1 KRTAP10-12 NT5C1B-RDH14 SLC25A14 THSD7B
ZNF524 RGS9BP ASB8 SEMA4D AKR1B10 GTPBP6 CX3CR1 MOGAT1 TRIM6-TRIM34 ZBTB6 SRGAP2C MINDY4 SLC15A3 OR51F2 PROC ZFR2 SLITRK2 MECOM CES3 RNASE12 GYG2 CDK18 KLF8 CST3 ARHGAP9
TCF7L2 IRX3 PRAMEF7 EMILIN1 NPRL2 ZNF528 MTIF2 SBSN KRTAP5-11 CARD16 SLC6A4 TSC22D4 SLC25A6 SAE1 TLE2 HRC MCTP1 TNNI3 ABI1 IRF3 NDRG1 HNRNPU POU2F2 ATP5MG SNX32
WLS MAP3K20 HAX1 SELENOP MYBPH KLK11 NEXMIF MBD5 ADAMTSL4-AS2 NDUFC2 NRAS MNT PKHD1 STAT6 CNTN6 ABCB9 CD2 MAP3K12 LYPD1 PSG8 DOK5 KAZN PIH1D2 CHMP4B ZFPM1
DHX33 MIURF PHF21A COL6A3 UNCX MRGPRX3 RTP3 IRF2 COL8A1 TMOD4 ADAMTS4 CD300LF PNPLA1 AREG ETV3L HEMGN NUDT16 SIX4 GLRA2 SAP30L SCGB1C2 CACNG7 CLEC4E MPG ABCB4
POLR2J3 SCYL1 SP3 CPNE1 NUF2 SYT1 CYB561D2 ALAS2 NUDT5 BCKDHB NPHP4 BBC3 OR10AG1 NFKBID MAGEC2 GJA5 COLQ H2BC4 NOL6 HTR1A FGF10 CXCL10 CTLA4 SP6 CCNH
SYNCRIP SLC67A1 ACKR3 BCL7A SCRT1 GJD3 TRIM44 SLPI ZNF493 ZIC2 UBASH3B ZNF165 RBMS2 DYNLL2 ARHGAP1 CDC7 NKAPD1 POTEE CCL13 SOWAHD PMF1-BGLAP COPS7A MYCBP2 TTC9 TTC9C
HNRNPUL2 PAX7 CLDN7 ATXN1 SYCP1 RNASE10 TMEM132B TSPAN32 MC3R COL9A1 ANGPT4 ELMO1 STC2 NCF2 SH2D3C TTR POLD4 TAFAZZIN GRID2 OPTN CCDC3 DCSTAMP RIT2 TTC27 TXN2
PCDHB11 ZNF385A PATZ1 KCTD10 UBE3B RUMY3 NOTCH4 CDC123 SLC7A8 ACE2 MYO7B CDH17 ZNF148 SMYD4 KCNK3 KLHDC9 FAM9B RINL SYNGAP1 VSIG2 SLC35H1 CSNK2A2 SBDS UBE2R2 GART
PRM3 FGD5 PAPPA2 CCDC89 KRT1 GPKOW FAM9A ST3GAL1 PRSS51 LTBR BEX2 SETSIP ZNF800 ABCA12 SV2C PHF23 COL4A4 COL4A3 CLHC1 PLPPR3 DDX3X PSG11 PRDM11 OPRD1 NAIF1
GPR173 ASH1L MSTO1 PILRB HOXB3 P3H3 ACOX2 G6PC2 KLHL14 CACNG6 SEPTIN9 DMAP1 DUSP13B ADAM18 TSKS ANO6 DCLK1 DGKI DUSP16 F13A1 INA JPH1 PSG5 CRLF3 ZNF888
APOE AHDC1 NCOA2 MLKL MUC4 ARHGAP30 ZNF513 PTGIR NNMT BOLA2B CXCL11 ZNF223 FRMD4B CD247 INPP5B NSFL1C LGALS7B DDX18 KCNA2 CLEC10A GNL2 UBR7 GON7 KNTC1 HLA-DQB2
ZNF311 VPS52 RPS18 DCUN1D3 ERI2 SRRM5 LGALS9C NDUFA2 CELF4 HRNR OR52W1 ZNF274 TGM6 CCDC13 AHCYL2 BAG1 PLEKHB1 PRSS36 ANKRD17 ZNF646 OR2T5 ZNF622 SLC6A20 AGL CDV3
FOXO3B RPL15 CYP19A1 OR4Q2 LILRB2 MYH11 HHLA2 MARCHF6 PIWIL3 ADGRG7 PNMA6F SLC32A1 TAGLN FERD3L CCN3 MPZ SPIN2A FAM236C SNX20 YWHAZ DDTL QTMAN CDK19 RC3H1 LRRC8B
CNGA3 TSHZ2 FCER1G CCDC34 SLC19A1 LARP1 TLX1 MRC1 RIPOR3 LYZL4 PCNX2 CABP5 CLTA DRP2 PRAC1 MRPS15 PSMD11 FAM174C OTUB1 WBP2NL EOMES NKX6-1 PRSS58 CEACAM1 RILPL2
ZCCHC18 PIK3C2B SPINT4 THAP2 LHX2 STIM2 KCNH8 RHOD MUCL1 HCLS1 PPME1 C2CD3 KCNE4 MRPL47 NDUFB5 OR8B8 TPPP2 DCAF8L1 DRD2 SHROOM3 RCHY1 MMP24 RTN4RL1 SPIN2B HOXB4
PPP3CA EPHB3 WDR7 FCN3 ANKAR SLC25A25 ETV4 MAP4K5 KLRB1 NR2F2 DEFB131A CHRM3 PCGF6 AK3 GNG12 ZNF648 OR4F3 LHX6 CFAP97D2 MAGED4 DDI2 KLK6 HOXB6 GATA1 ZCWPW1
RAD51 PRSS2 ATXN7 ZBTB1 OR4F17 SCUBE1 MYLK3 PABPN1L NDUFAB1 MAX FOXP4 VCPIP1 CA14 TMBIM4 APOBR AP1S3 SMARCA1 ELF5 CEACAM21 REC8 OR2G2 CDH18 GPHRA NAP1L5 EDIL3
WWOX SLC38A8 DDX6 RPS19 PRR7 PSG9 RNASEH2A ZBED1 DHRSX HJURP TASP1 GLI1 CADM2 TEX264 ARMCX2 RC3H2 KCTD11 SCOC IGFBP6 ABCC1 SLC9A1 CD6 CKAP2 NEUROG2 AKT1S1
IZUMO1R TRMT1L RPL37 AIMP1 NOL8 MAP1LC3B2 NR2F1 CERS6 TBPL2 DNAI1 TEX54 KAT7 C1RL RFX4 RBM34 ABL2 SIRT6 ANKRD24 TSSC4 HDHD2 RHD TSPYL5 PSMC5 RAP2C CTDSPL
APH1A UBA5 EGFL8 PIK3CA AGPAT4 ALDH8A1 HSPA1B RBMXL3 LGALS3 RGS18 ANKRD34C OR6Q1 ATAD3C RNF215 TNPO3 PROZ AMIGO2 SMYD2 SH3BGRL2 PCDH18 PRPS1L1 HSD17B14 FCRL6 EGFLAM NABP2
CCL4 CTNNB1 KRT18 ERCC4 IFIT2 IL21R ARPC5 FYTTD1 CT47B1 DHRS2 SAA2 RSL24D1 GORASP2 NSD3 TGIF1 STOML1 PML CRYBB2 KIF20B OR7G3 MMP1 ZNF395 LMNB2 FUCA1 CHST11
MDGA1 MS4A6A SDHD TIMM8B HOOK3 CCNI URM1 DIPK2A CLVS1 NDUFA1 RNF113A ADGRL2 FKRP CASP1 PRSS41 MERTK PDE3A KRTAP10-11 HINT1 RGL2 MRFAP1L1 QPRT LRRC4 FAM133A FOXJ1
LOXHD1 TMEM225 ACD SLC2A5 CCRL2 ZBTB9 EIF4A3 KANSL1 MRC2 POLR2J FLII GGTA1 ZNF239 OVGP1 CYLD PCYT1A MMP12 KTN1 SLFN12L PNKD GSTT2 IL20 CORO2B NAT8 PHLDB2
KLC1 SOS1 CDK14 SOX10 LONP1 SSC5D MT2A FBXO9 MAGOHB YWHAB ERP29 RIN1 CEACAM7 ZNF215 NAP1L3 PTPMT1 CDYL LOC390937 JAK2 TBC1D17 PRSS53 WFDC10A SHANK1 GAL3ST4 PM20D1
NPY5R TMEM176A FGL2 SFTPA2 RRP36 ZNF226 ESAM PSMD5 TOX3 CFTR CNIH3 IFITM10 MOGAT3 LCE1C MRPS34 RUMY2 TSTD1 SLCO1B1 ADGRA3 PIK3C2A RUMY1 PIGU NGEF KLHL5 WBP11
CD19 EXOC3L2 CHEK2 ARHGEF38 GZMB ZFP92 SAPCD1 RNASE1 CLN8 HOXC5 DAAM2-AS1 ZNF473 VRK3 IL17F ILRUN HNRNPC DEFB131B TXNL1 IP6K3 UPF3B WASF1 CDC40 SEMA3D SLC13A3 PQBP1
GPR25 STARD8 CNTNAP1 ELMOD2 CA8 NUBPL IFNGR1 GMPPA MAP1B DHX38 CDH19 ZNF329 NLRP12 SEPTIN6 CFAP73 HAPSTR1 ENO1 CABCOCO1 TBX18 FNDC5 USP49 PARD3 ERLN SGO1 PDE4B
TBL1XR1 SERPINA9 RORC TSFM GABRA3 WWTR1 PPP2R1A PPP2R3C CADPS CRCT1 CEACAM4 PSG2 RFX7 SLU7 PTTG1 FBXW12 GOLGA8B MOK HOPX AIM2 GARRE1 ARHGAP35 RGS5 ASXL1 ATP6V1B2
ZNF28 SPPL2C GABRB2 CLN3 FOSB PPP1R9B TFAP2A PSG7 PFDN6 SCARF1 CYP1A2 ZNF217 KHDRBS1 NOL4L TMEM140 UXT PCDH10 KRT10 CRTC2 CACNA1E COL9A2 CNKSR3 PLEKHG1 DSCAML1 TFEB
RAB1A ZNF536 DMRT2 ACOD1 SPATA31A7 SPATA31A5 FAIM2 ADH1A ACSM2B DCPH1 CRH CD2BP2 STON1-GTF2A1L FAM241A FOLR2 PTGER1 CHORDC1 PIK3R6 TNFSF12-TNFSF13 LSM8 WNT5A TCEAL8 FOXF1 SH3D19 APOF
MAT1A TIMMDC1 FIGLA CPLX4 SLC48A1 SIDT1 TYRP1 HOXB9 THSD4 FXR2 SOAT1 ACKR1 UBE2Q1 DUSP13A REG3A IL25 SLC2A14 PMAIP1 KEL CEACAM20 KRT15 MMP16 SYF2 RAB3B OMG
PSMC3 ST3GAL4 TRIB1 CHURC1-FNTB MTRR ANKRD66 FHDC1 CPB2 PDE1C POLG2 DTX2 MAML3 ARL3 SFXN2 CERT1 PSD2 TVP23A TMEM144 KLKB1 P2RX5 PPM1G ZMYM6 UCHL1 DUOXA2 MRPS35
SPATA31G1 MRPL30 CASK ZKSCAN5 POLK BOD1L2 ZNF112 ATP12A MAP3K9 DPEP2 OR10J4 LRIG3 SNAI1 STMN2 SEC23IP MUC22 NTN1 STAT5A VSX2 TSPY10 RNF222 EXTL1 LEMD1 AGAP2 NUP35
ARAP1 TEX26 TAOK3 SPAG17 VPS37C TMEM63B DCTPP1 PLPP3 ESRRB MRPS18B KLHDC3 DRD5 ZBTB47 ABI3 MOB1B LGALS12 CCDC88B HSPH1 SLC12A4 PEX19 HDAC10 INHBE GDA DMBT1 MAPK13
AP4M1 CCDC167 CXXC1 ZNF384 ST6GAL1 COPB1 SULT1C4 OPCML WDR49 YES1 SV2A SEH1L LLPH SYNJ1 NAGLU ZNF366 TEP1 APELA GSTO2 MUC21 OR6A2 SELENOM RSRC2 POU3F4 CNTNAP3B
SPRR4 RBPJ LHFPL6 NAV3 ADH1B PTPRJ LIPE MPP3 HSPA1A ESX1 ZFHX4 MARCHF10 SLAMF9 UBE2S IPO9 IL23R RPS6KA3 ENKUR SIX5 NPIPA2 NPIPA3 ARHGEF7 MOB2 HOXA7 ANKRD13C
OR7A10 DISC1 BNIP3L KLC4 ZFHX3 MST1R ENTPD1 ATAD5 TRIML2 SEMA3C SYT14 CCDC159 MRPL13 GCSAM EXO1 OR4F6 BPIFA2 BRINP2 TMEM273 BRD10 PIK3R4 ST3GAL5 TSPYL6 PLIN1 ZNF142
BANP N4BP1 ZUP1 GLIPR1 MTMR9 CFAP144 CCHCR1 MRPL37 TMC4 FRA10AC1 KIAA1614 ITPR2 CLCN1 UBE2Z CHRNB1 GATC TRIAP1 KRT2 PRR9 ARTN FAT2 HDX LYN SLC16A13 TVP23C-CDRT4
FCER1A IL38 NTNG2 PMP22 CXXC5 MRPS18A TRIM49D2 CD34 SPANXN2 SLC25A53 RGPD1 TMEM272 PLIN4 MRAP2 PTGES2 EIPR1 PTPN7 MMAB UBL3 SLC18B1 SLAMF1 CDC50B H2BC12L TBX3 LIPN
LRG1 GABRG2 YPEL3 NKX2-2 SLC17A2 ARHGDIB HOXC10 GZMA TMTC4 NONO PSMB9 AMOTL1 DPAGT1 NFKB2 LIN54 XAGE1A EPB42 DESI2 COPS7B RING1 PGM2 FOXB1 CCL16 PPP1R9A APOBEC2
RIPK3 CT47A7 TNXB FHAD1 KBTBD4 SLC16A1 KCNN4 FGR PIGQ NHLRC4 BPNT1 ZNF677 VPS13B PITRM1 HPSE UBE2H RBM12 OR4M2B CSNK1D MYB WDR47 SAXO5 ABRA AARSD1 TYSND1
VEPH1 DEFB124 PCDHB1 CNTNAP3 KIRREL1 CCDC77 KDM5A PPP1R11 MED12 OR2I1 CALM2 ZNF451 CLOCK CUL7 MBL2 ANKIB1 OSBPL9 SP7 SYN2 FBXO34 MAP4K2 ETV3 POLR2J2 OXCT2 DUSP10
COL27A1 PUM2 CSRNP2 APOL6 MAF CT45A1 GSK3B SALL1 CD300E THAP6 RCAN2 ARHGEF35 IQCF5 B3GLCT DSE SERPINB5 DTX1 CLEC4F POC1B-GALNT4 TMEM218 RNF180 WDR46 MARCHF9 UBXN11 CD52
IL6R EPHB6 CST5 NEFH ATXN2L HNRNPA3 ACBD3 TIFA IQGAP3 HHIPL2 GALNT18 NLRP3 RBL1 ISX ZPLD1 ZNF462 WDR72 OTULIN PCTP TELO2 DDX56 GPRIN2 EPN3 SULT2A1 ADGRB1
ZNF222 KLHL33 SLC35B1 E2F5 HOXC12 DNAAF19 RSKR SEPTIN1 SYT13 PAMR1 SLC44A4 KRIT1 SRCIN1 SIAH1 ALDH1A3 LDB2 NF1 PNRC1 TULP1 PTPN6 SMPD3 ESS2 RACK1 EVI2A PBXIP1
SLC9A4 CGB2 SH2B3 CDKN1B PRSS23 CTSE TXNL4B COPA GPR161 NXNL2 ARAP3 CHRFAM7A ZNF136 COMMD1 ENSA CEACAM8 UNC13D IQCB1 FCAMR SMAP1 SPG21 TFCP2 PKN2 ILF2 UBQLN2
PSMB10 COXFA4L2 CACNG2 KDM3A CTIF TAFA4 CFI FBLL1 SGCZ ADRA2A PEX11B ATG16L1 NUDT12 BAZ2B FGF13 MGAM2 FBXO17 IL2RG FSCB POLR1A CCL27 WFDC12 CCT8 RASSF2 GDPD3
RAB41 KCNQ4 ZNF76 STRA6 AMPD2 TMEM33 GPD1 REEP6 CYP4A11 PSMA5 THY1 ACOT2 PGLYRP3 GALNT17 ADCY6 MAGI3 SLC6A16 TTC12 ALPK3 PDE6D C1QTNF6 TRPM8 NUTM2F DTX4 SMAD7
ABHD8 CELF3 RNF214 TMEM63A TMEM130 MASP1 PP2D1 PROP1 PIGR TSPAN8 ALOX5AP TM9SF2 FFAR3 CCL2 CHRNA10 HPSE2 PRAC2 TBC1D23 TREML4 FAM174A HNRNPCL4 STH ZMAT1 MEF2A HMCES
ALG13 MAD2L1BP SMG5 TMEM79 ALKBH4 NAB1 IFNA21 HDHD5 CWH43 USP44 ZNF160 HCN4 MECR ACTR8 GC CEP78 ARL6IP6 UQCRH TMEM213 WNT10B CCDC169-SOHLH2 TEX38 MEPCE RUSF1 NKAIN3
GRM5 BTN1A1 RNF185 OR5AR1 MYOD1 AP2S1 UBD PNPO UGT2B11 MEP1A GPR150 STX6 MEGF11 SSR2 HJV ANP32E IL15 LRTM2 OR52E4 CAPN3 LINS1 GPR21 GSTA2 PRMT5 TMPRSS7
GTF2H3 EIF2B1 RAB11FIP2 SPOCK3 KRTCAP3 CCN5 RMND1 GJB2 DPEP3 ILF3 SPACA6 KCNH7 OR10G4 TRIM77 HOXC8 ZNF827 TGFBR3L ABCF2 H2BC6 NEURL1B CFP ATP1A4 ERP44 DPEP1 PYGM
PTPRN PDK4 FXYD6-FXYD2 SYCP2 LRIF1 PTGDR RNF7 TSPYL1 IWS1 PHACTR1 UBAC2 UPK2 XKR6 IFNA10 ALPP CLPSL2 TNFSF12 IGFL2 KRT14 MPPED1 KLHL36 HAO2 OR10K1 COLEC11 TFG
GNAS CIDEC AKR1C1 IVNS1ABP ST8SIA3 SON CYP2A13 NDUFS6 MBD1 MAGEA3 CHI3L1 CLCF1 SCN9A SHOX2 ZNF671 KIF5A OR4X2 SPINK14 GYS2 FLRT1 HSPA13 ADARB2 ZNF843 HNF1A METTL4
NDC80 ZNF683 OR5BS1 SIX3 ING4 DEFB118 RAB8A DBI BUB1B-PAK6 NCAPG DCAF16 SP8 PIK3R5 SRP9 CARTPT FABP7 NUDC METTL16 DHX15 PLA2G2A LOC105378220 PRDM8 PRRT3 LIPJ MUC12
TRERF1 TSEN2 COG6 SP140 SERPINA1 BACC1 DNAJC27 PRAMEF15 USP20 SLC35A5 OCIAD1 SHD CDC20B AVPR2 CBLN2 PKP3 PRKCE ERLEC1 SOWAHA BORCS5 STK16 GLB1L AIFM1 BRD4 MAGED4B
NOTCH2NLC YIPF4 ANGPT2 ZNF736 TNS1 CREBZF SH3BP5L HSPB7 DIPK2B ZBTB16 ANKRD28 RAB33B SPI1 GAPDH KLHL3 TREM1 HBD PEAK1 RRAD RNASEH1 RANBP9 TMEM201 GATA3 TMEM190 FOXR2
ATP2B4 DUOX2 ZNF81 ZMYM1 PIP4P1 CEP170B THAP10 PRR5L AFG2A MID2 RSRC1 CD5L RHNO1 MAGEF1 PPY ABCB5 RNF103-CHMP3 PARG FAM25G XYLT1 COMMD2 SLC22A10 TRIM24 ZNF83 GYPE
CSF1R PAPOLB GOLPH3L LAMP1 MMP26 JDP2 PPIP5K1 SAMTOR MIOS MYT1 GRM1 HBE1 OR51B5 HBG2 SH2B2 RPL34 CTNNA1 FFAR4 TPRG1 C1QTNF1 PCNP CASP4 KLHL2 NSUN5 SEC24B
PCSK6 SLC38A1 SRP54 RNF168 KLK5 DELE1 FBXO24 CMTM5 IRF2BPL ARPP19 LCE3A WARS1 GNGT2 DNAAF3 TAMALIN ATOSA SPECC1 DUSP14 CDH20 KCNS3 TIMP3 CYP21A2 PLS3 CST2 KCNK6
KPRP FBXO28 RADX COMMD6 KLK12 IL18RAP CST1 NIPAL4 ALX4 POLR2D FBXW7 EPHX4 HPS5 GUCY1B1 SPDYE4 RCBTB1 NCKAP5L GPM6A NOTCH2 SLC35A2 XAF1 TRAPPC2 OFD1 PRKAA2 SLX1A
SLX1B THRA HGSNAT CTDNEP1 CSDC2 ECHDC1 OR6V1 SMCO3 DNM1 MAGEH1 PLEK TAF1L OR51T1 MRPL41 STYXL1 PRDX5 ICAM4 APBA1 LDB3 GDPD5 ALCAM ANAPC15 TAF6 MFF APOBEC3C
MEOX2 ALDH16A1 FHL2 VKORC1 BHLHE22 CAPZA1 YIPF2 TIMM29 SPAM1 SPINK2 FAM180A ADGRF5 TMT1B GALP NCCRP1 PGAP3 HPR ALS2CL NCLN MSGN1 FAM81B CSRP3 EIF2S1 NCR1 OR6B3
PDE12 SHH WDR17 ZPR1 MAGEB4 LDHD XIRP1 YY1AP1 RGL4 DORIP1 ARMC10 MCHR2 OR4K15 HDGF NPFF BRD8 KIF20A LHFPL1 DLAT HBS1L IL33 KLHDC4 GFM1 BMP4 INCENP
FKBP2 HTR6 ZNF212 EXOSC7 ETF1 RPL37A ZCCHC12 TYK2 RHOBTB3 RPS11 SEZ6L NUPR1 SMIM11 OR10A6 ZNF768 OR10K2 CCR5AS SLC16A7 TRPC3 COMP LLGL1 CITED1 DUX4 PPDPFL USP50
CFC1 DAZL CST9 THEMIS CAGE1 SLC35G2 ARHGAP31 PROM1 TMEM151B UBL4B CNPY4 WDR54 MYO3B STYK1 PDHX SERP2 ZNF654 PMEL MRPL42 ASPSCR1 HID1 FAM241B GRIN3A ITLN2 NRXN3
APOBEC3B ABLIM1 SCRN3 CIRSR ADAM7 CFAP53 ITGA1 PELO EFNA4 EFNA4-EFNA3 ALG8 RAB4B PCDHB3 CCDC198 FRK DNAJC10 FNTA TIPRL TCF19 PLEKHM3 LAMTOR3 SERPINI1 PDCD10 DAB2IP TRIM21
GLTPD2 TBC1D28 OR8G3 NAA50 ATP6V1A PRSS8 TCP11X2 LCE1F PLXNB1 CD200R1 FAM170B ADGRG5 OR6Y1 PMIS2 RAD52 ERC1 SLFN14 CCL4L2 TSG101 KCNIP3 TBL1X OR2M5 ITPRIPL2 TEX10 PALS2
GPAT3 ZBTB20 OTUD6B SMIM20 ZBTB26 PAIP2B MAGEB6B MED23 ENPP3 CPNE6 SOX4 ACP2 OR9Q1 IFNL1 ATF7 SENP7 HELQ MRPS18C COPS5 OR5AC2 FTL RSPH4A HES7 LARGE1 CCL19
PHF11 SLC39A11 RNF113B PPP3R2 CENPP NPIPB5 JTB ANGEL2 RSL1D1 UGP2 CSRP1 PANX1 EGR3 MYO9B HAUS8 GABRB3 MYOZ3 DCAF5 HAL PPBP PGLS ANGPTL1 HOXD3 KBTBD13 ZNHIT1
TMEM74B ASAP3 ALAS1 STX5 BLTP2 FOXD4L6 SYT10 NTRK3 LYPD5 IGF2BP1 FGF5 ADGRE1 CYP4F22 ZNF485 SPRTN PCDH9 UBLCP1 TMA7B NXPE3 LAPTM5 FBXO36 CHCT1 SPIDR SHISAL2B RLN1
SNUPN DAND5 HGFAC SRFBP1 TXNDC16 MTERF4 INTS14 COPS2 GALK2 IRGQ SIGLEC14 SIGLEC5 MTA1 ADGRF3 TJP2 TRMU HOMEZ MUC1 TRPV2 GEMIN2 SPANXN3 HAUS7 SLC49A4 KATNAL1 NAPSA
USP14 NGRN SMIM44 ACAD9 ERICH5 FAM117B COL1A1 ZNF787 CASP5 NT5DC4 EDN1 TTF2 TM4SF18 MYOZ1 ERCC6L2 SCAF8 CLMN SLC27A3 KLHDC8B MAN2A1 RACGAP1 ALKAL2 CCDC43 SIGLEC16 NELFE
SKIC2 RASAL3 KLF1 PLEC CAV1 TMBIM1 CAPN10 PRSS35 TAPBPL MSL2 TEF STXBP1 FMOD VDR XDH IL13RA2 ASPM POLR2M SDK2 PLAC1 POLR3F DZANK1 ASIC1 KCTD17 TP53RK
TRIM13 SVEP1 SLC25A27 CYP39A1 ZNF649 PRTG DIS3L2 SLC8A1 NAGA GPR75-ASB3 ITM2C CD55 RP1L1 G0S2 VCX2 MPRIP AIG1 HNF4G C1QTNF2 VSX1 ADH6 SPMIP9 ETV6 TMEM196 OXSR1
IER2 STX10 GLYR1 PTGER4 DENND4B UHRF1 ARRDC5 TGM5 TMC5 SRSF9 GFY PTH2 CCDC196 TNR RARG BTNL3 NEDD1 CELA3A PIKFYVE GPR65 CHST5 LRCH2 RAB4A TNFSF15 SLC38A9
SEC14L2 STOM EGF STON1 CFC1B BTN3A3 PLAAT1 DYNLT5 KDSR-DT RGS4 H2AC4 SLITRK5 SECISBP2 BCL2L2-PABPN1 AMPD3 CIRBP SEPSECS PRR14 CTAGE8 SMIM35 CIMIP4 FIBP CD164 SCAMP2 RAPGEFL1
LRRC27 STK32C ABHD17C PSORS1C1 DOK4 GBA2 LRIG1 RIPPLY1 FNDC9 SLA2 EDNRB GPR156 ZNF850 BCAT1 SH3BP2 SMAP2 DKK4 CADPS2 GLIPR1L2 MMP2 IQSEC3 ZNF761 PHLDB1 INPP4B GPNMB
SRPX IGFL4 EXOC4 P3H1 BLOC1S2 COL11A2 PTPN23 POLR3D WIPI1 YBEY MCM3AP RAB17 SPDYE6 VCAN ASCL1 NTN5 ZNF526 FNDC7 HLA-DQA1 CSTB ZNF599 TAAR2 BPNT2 CEMP1 ERO1B
YME1L1 CCIN COL17A1 PPM1B TBC1D4 PLP1 HEATR1 SOX13 S1PR3 SLC25A5 CHD4 UQCR10 ZMAT5 PBDC1 TBL3 QRICH2 FKBP8 UPF2 RASD2 ZBTB2 ITFG1 CPA4 CES5A TTLL10 FAH
CRHBP GREM2 ANGPT1 GATA4 ICOS MYO16 LRRC37B EDNRA DCDC2C RLIM PRLR ARPC4-TTLL3 PRR12 ABCB7 KIAA1958 PLCB2 CLPS LCE3B CFAP45 NNT NAA60 ZNF597 FAM216B TGIF2 SNORC
SLC7A3 SUZ12 TCEAL5 FABP3 PRDM12 LCORL NIBAN1 FOXD4L5 SPIN3 OR5V1 BTG4 HOATZ CFAP36 BPHL FAM167B UBE2M ATP6V0E1 CPA1 FYB1 COX7C ZMYM3 PRRC2A PLSCR5 PAPOLA MAT2B
TM4SF4 TMEM255B SPESP1 ALPK1 FBXW10B ADAM10 PRICKLE2 DACT3 SAMD7 TAL2 ZSCAN30 COA7 ZNF862 ANO9 MYH1 GTPBP2 ZNF706 ELP5 PCSK4 IQCF1 SLFN5 UGT1A8 PODXL TNFRSF14 TSC22D1
BDH2 GPN1 OR6C6 NPTN CYP4F12 IKZF1 RAB40AL YTHDC1 ANKRD40CL MSMP OR8B12 HIC1 KAT2A PEAR1 XIAP RAB5C DR1 KLHL26 ASB11 AVEN SPRR3 POTEB3 TUBB RNF212 SERPINA10
ZNF287 MLF2 PRR11 PRMT8 OR13F1 KIF5B ETV2 APEX2 LRRC45 DCD CAAP1 HYPK APOL4 LYRM1 BAZ1A SLC26A7 CSRNP1 RBM8A ATP5MGL FAM76B NRXN2 CDC42EP5 POTEI ETV5 MPL
CDC25C TPM3 SERPINC1 KDM8 NPAS1 CPNE5 EIF3J PWP1 ARHGAP40 ANKRD65 RAET1G RGS22 SCTR RNF141 PTRH2 NLRP2B CSNK1G3 NAP1L2 GPATCH2L CCT4 MTCH1 STAT1 TTC14 MMP3 NRM
GLYATL2 PDE8B NFIA CD8B ATAT1 CAMKK1 SELPLG RAB11FIP4 IGFL3 MEP1B KCNS1 PSMD3 AGAP3 GFI1B EHD3 SLC5A11 SNX30 OST4 FDX1 SH3BP1 MAD2L1 LRFN5 MAGEC1 PARL MYH6
NEU4 SIMC1 GLMN NANOS1 CREBRF CYP2C8 SRD5A2 TIMM23 TOMM7 ARHGEF4 SNTB1 TMEM61 DHCR24 FAM47E-STBD1 TRMT10A MTTP TFDP3 NCK2 NLRP13 OR1L1 ZBP1 PRPF40A OARD1 FARSA MED10
DAGLA CAVIN2 IL24 ANKHD1-EIF4EBP3 HDGFL3 SLC25A45 RAPGEF3 CNTN1 TBPL1 CCDC144A RYBP ADIPOR1 KANSL3 FER1L5 RETNLB BCL6 TMEM38B IQCJ-SCHIP1 SEC16B SEC14L1 AIF1 SLC44A3 DNAH2 INO80C FGFBP3
RIPK2 EPDR1 FAM90A10 FAM90A19 TRIM4 RBM28 PCSK1 KIF1A SEMA4C COL6A5 NPB FAM111A CC2D2A SPATA17 LRWD1 SMCO1 HRH2 SLC22A13 ATP2C1 LOC107987479 SRARP EMC9 CD58 ZNF878 GRIN2D
IL17REL DHH NLGN4Y RPS27 PTGS2 MDP1 ARHGEF39 RIPK1 PRB4 TIMM10B ARFIP2 WDR83OS TNFRSF10D COMMD8 HOXA2 NUMB SEC14L3 LCE3E CDCP1 TMEM184C LGI1 TRIM26 CA9 DIRAS2 OR6K3
GBP6 UST MMACHC BORCS8 LRRC17 SART3 C1GALT1C1L JAKMIP2 TADA2B SULF1 SLC25A40 SAAL1 SLC6A12 CCM2 TNRC6A NLRC5 ANGPTL3 ABCG4 RPP38 CRTAC1 NEK10 TM4SF5 LRCOL1 ANKRD44 SLC60A2
GAST CDK20 USP24 NPFFR1 DCT SNX29 NPIPB2 FLT1 KRTAP10-4 C1QL4 PABPC1L2B HOXB7 KDM4F FCRL4 SLC25A23 DXO RER1 CD47 CCR1 NXPH2 DKK2 NRDC RNF24 OR6S1 VGLL1
CYFIP1 RAB29 ELOF1 AMER2 KRT31 HNRNPA1 CBX5 SHCBP1L INHBC PRAMEF8 SLC10A1 NDUFB9 UNC50 COA5 CCDC33 QRSL1 RTN4IP1 WFDC10B ZNF841 ZNF432 USP48 OASL POLR2E RASL11A TNFSF11
DBF4 RALGAPB IFNA4 GALNT14 HABP4 ADCYAP1 ACTL6A TIMD4 DAXX PDZD2 PCDH11X FBRSL1 PNMA8C RORA ST8SIA4 TAGAP KLHL28 BAG3 WNK1 NUDT13 RBAK-RBAKDN APBB1 HOXB13 PCDHGA11 SPATA16
TMEM62 ZNF831 PTGS1 CYP17A1 GPSM3 TIMM23B PTPRH CORO1A OXTR AK4 VPS11 CXCR3 APOBEC1 PLOD2 RRN3 XRCC2 DEFB106A KDR MAZ TMEM81 LRP5 PIAS1 NCOA7 PGAM4 ACOT13
TDP2 KLHL6 EDC3 MSRA STARD13 PPP1R2C GABRB1 CAMKK2 TIA1 MYO18A SERPINA2 LAMP2 INS-IGF2 INS TOPBP1 TMPRSS15 UTS2R NABP1 RIOK2 PGPEP1L NMRAL1 GLYATL3 RHBG ILK CRLF1
LY6G6F ZNG1F SCARF2 MAGI2 OR10R2 NBPF26 MAP3K4-AS1 IGFBP4 ITGAX CRTAP SCGB2A1 PBX4 CTSH LOX STAP2 ALX1 SENP3 ASGR2 IFNA7 GGPS1 TACR1 LEO1 ALDH9A1 HIRA

Gene set: SPIB
Spi-B transcription factor (Spi-1/PU.1 related). The protein encoded by this gene is a transcriptional activator that binds to the PU-box (5'-GAGGAA-3') and acts as a lymphoid-specific enhancer. Four transcript variants encoding different isoforms have been found for this gene. [provided by RefSeq, Sep 2011] (NCBI Entrez Gene Database, 6689)
Link: https://ncbi.nlm.nih.gov/gene/6689
